# TG(20:4(8Z,11Z,14Z,17Z)/20:3(5Z,8Z,11Z)/20:4(8Z,11Z,14Z,17Z))

Organism: Homo sapiens
Source: Harmonizome dataset HMDB Metabolites of Enzymes
Set type: metabolite
Association: protein-metabolite associations by manual literature curation
Measurement: association by literature curation

Genes (34):
- APOA1 (apolipoprotein A1)
- APOA4 (apolipoprotein A4)
- APOA5 (apolipoprotein A5)
- APOB (apolipoprotein B)
- APOC3 (apolipoprotein C3)
- APOE (apolipoprotein E)
- CD36 (CD36 molecule (CD36 blood group))
- CEL (carboxyl ester lipase)
- CES1 (carboxylesterase 1)
- CETP (cholesteryl ester transfer protein)
- CPT1A (carnitine palmitoyltransferase 1A)
- CPT1B (carnitine palmitoyltransferase 1B)
- CPT2 (carnitine palmitoyltransferase 2)
- DGAT1 (diacylglycerol O-acyltransferase 1)
- DGAT2 (diacylglycerol O-acyltransferase 2)
- LIPA (lipase A, lysosomal acid type)
- LIPC (lipase C, hepatic type)
- LIPE (lipase E, hormone sensitive type)
- LIPF (lipase F, gastric type)
- LIPG (lipase G, endothelial type)
- LPL (lipoprotein lipase)
- MGLL (monoglyceride lipase)
- MOGAT1 (monoacylglycerol O-acyltransferase 1)
- MOGAT2 (monoacylglycerol O-acyltransferase 2)
- MOGAT3 (monoacylglycerol O-acyltransferase 3)
- MTTP (microsomal triglyceride transfer protein)
- P4HB (prolyl 4-hydroxylase subunit beta)
- PLB1 (phospholipase B1)
- PNLIP (pancreatic lipase)
- PNLIPRP1 (pancreatic lipase related protein 1)
- PNLIPRP2 (pancreatic lipase related protein 2 (gene/pseudogene))
- PNPLA3 (patatin like domain 3, 1-acylglycerol-3-phosphate O-acyltransferase)
- PNPLA4 (patatin like domain 4, phospholipase and triacylglycerol lipase)
- SLC27A1 (solute carrier family 27 member 1)

Link: http://www.hmdb.ca/metabolites/HMDB55596
